Organism: Macaca mulatta
Source: Gene Ontology annotations
Aspect: biological process
Evidence codes: IEA electronic annotation

Genes annotated directly (1):
- POPDC1 (popeye domain cAMP effector 1): involved in, IEA

Further genes annotated to more specific terms (10):
- CDC42 (cell division cycle 42)
- DCHS1 (dachsous cadherin-related 1)
- EDN1 (endothelin 1)
- EDNRA (endothelin receptor type A)
- FLRT3 (fibronectin leucine rich transmembrane protein 3)
- FOLR1 (folate receptor alpha)
- MESP1 (mesoderm posterior bHLH transcription factor 1)
- NOTCH1 (notch receptor 1)
- PDGFRB (platelet derived growth factor receptor beta)
- PITX2 (paired like homeodomain 2)

GO term: cell migration involved in heart development
The orderly movement of a cell from one site to another that will contribute to the progression of the heart over time, from its initial formation, to the mature organ.
Identifier: GO:0060973
Parent terms: is a cell migration; part of heart development
Child terms with annotated genes: cardiac neural crest cell migration involved in outflow tract morphogenesis (5); cell migration involved in endocardial cushion formation (2); cell migration to the midline involved in heart development (1); proepicardium cell migration involved in pericardium morphogenesis (1); cell migration involved in heart formation (2); cell migration involved in coronary angiogenesis (1)
